# lip

Organism: Danio rerio
Source: Alliance of Genome Resources curated wild-type expression
Aspect: zebrafish anatomy

Surface structure that is one of the fleshy folds surrounding the opening of the mouth.

Genes expressed here (31):
- bdnf (brain derived neurotrophic factor): (Adult, immunohistochemistry) PMID:35563087
- cd36 (CD36 molecule (CD36 blood group)): (Juvenile:Days 30-44, RNA in situ) PMID:26915754; (Juvenile:Days 45-89, RNA in situ) PMID:26915754
- gna11a (G protein subunit alpha 11a): (Adult, RT-PCR) PMID:21242316
- gna11b (G protein subunit alpha 11b): (Adult, RT-PCR) PMID:21242316
- gna12a (G protein subunit alpha 12a): (Adult, RT-PCR) PMID:21242316
- gna13a (G protein subunit alpha 13a): (Adult, RT-PCR) PMID:21242316
- gna13b (G protein subunit alpha 13b): (Adult, RT-PCR) PMID:21242316
- gna14 (G protein subunit alpha 14): (Adult, RT-PCR) PMID:21242316; (Adult, RNA in situ) PMID:21452212
- gna14a (G protein subunit alpha 14a): (Adult, RT-PCR) PMID:21242316
- gna15.1 (G protein subunit alpha 15, tandem duplicate 1): (Adult, RT-PCR) PMID:21242316
- gna15.2 (G protein subunit alpha 15, tandem duplicate 2): (Adult, RT-PCR) PMID:21242316
- gna15.4 (G protein subunit alpha 15, tandem duplicate 4): (Adult, RT-PCR) PMID:21242316
- gnai1 (G protein subunit alpha i1): (Adult, RT-PCR) PMID:21242316
- gnai2a (G protein subunit alpha i2a): (Adult, RT-PCR) PMID:21242316
- gnai2b (G protein subunit alpha i2b): (Adult, RT-PCR) PMID:21242316
- gnai3 (G protein subunit alpha i3): (Adult, RT-PCR) PMID:21242316
- gnaia (guanine nucleotide binding protein (G protein), alpha inhibiting activity polypeptide a): (Adult, RNA in situ) PMID:21452212; (Adult, RT-PCR) PMID:21242316
- gnal2 (guanine nucleotide binding protein (G protein), alpha activating activity polypeptide, olfactory type 2): (Adult, RT-PCR) PMID:21242316
- gnas (GNAS complex locus): (Adult, RT-PCR) PMID:21242316
- gnav1 (guanine nucleotide binding protein (G protein) alpha v1): (Adult, RT-PCR) PMID:19164534; (Adult, RT-PCR) PMID:21242316; 1 more
- gnaz (G protein subunit alpha z): (Adult, RT-PCR) PMID:21242316
- icn (ictacalcin): (Adult, RT-PCR) PMID:18275604
- icn2 (ictacalcin 2): (Adult, RT-PCR) PMID:18275604
- plcb2 (phospholipase C, beta 2): (Adult, RNA in situ) PMID:21452212
- s100a10a (S100 calcium binding protein A10a): (Adult, RT-PCR) PMID:18275604
- s100a10b (S100 calcium binding protein A10b): (Larval:Day 5, RNA in situ) PMID:18275604
- s100b (S100 calcium binding protein, beta (neural)): (Adult, RT-PCR) PMID:18275604
- s100s (S100 calcium binding protein S): (Adult, RT-PCR) PMID:18275604
- s100t (S100 calcium binding protein T): (Adult, RT-PCR) PMID:18275604
- s100z (S100 calcium binding protein Z): (Adult, RT-PCR) PMID:18275604
- trpm5 (transient receptor potential cation channel, subfamily M, member 5): (Juvenile:Days 45-89, RNA in situ) PMID:17885593; (Adult, RNA in situ) PMID:17885593; 1 more

Further genes annotated to more specific terms (4):
ascl1a, calb2b, mir200a, rltgr

Identifier: ZFA:0007006
Synonyms: lips
Parent terms: is a anatomical entity; is a surface structure; part of mouth
Child terms with annotated genes: lower lip (1); upper lip (1); lip epithelium (4)
